hsa-miR-4311
Homo sapiens, Harmonizome dataset TargetScan Predicted Conserved microRNA Targets

Link: http://www.targetscan.org/cgi-bin/targetscan/vert_70/targetscan.cgi?mirg=hsa-miR-4311
Set type: microRNA
Association: target gene-microRNA associations predicted using conserved miRNA seed sequences
Measurement: association by computational motif search

Genes (537):
TIPIN, SARAF, PRELID2, MYF5, CWC25, KLHL9, KDM5B, PFDN2, RNF128, TWF1, BTBD7, SLC17A8, NDUFB5, CYP8B1, MTRF1, SNRPD3, DERL1, STK38L, AGPS, IL4R, PLPP5, TRPM1, USP12, EGFL8, ERLIN1,
CMAS, KCNK1, F9, WRN, CAMK2N1, MGAT5B, LENG9, CTLA4, UBQLN2, ZDHHC9, SYT16, LOC200726, ENPP3, PCSK6, SLIT1, TMEM178A, S1PR1, OXGR1, WTAP, MAB21L2, C21orf91, TMEM121B, KAT6A, DTD1, PM20D2,
SVIL, SRL, RBM25, ELFN1, APP, CLCN5, SAMTOR, TUBA8, BAAT, DHX40, OCRL, HSPA2, HMBS, SH3GLB1, EFHD1, SAYSD1, UBXN4, C1GALT1, GPCPD1, WDR43, GMDS, CSMD3, PIP5KL1, CDX1, DBN1,
SPTSSB, UBA6, VSIG10L, DZIP1, DAW1, PXYLP1, MBNL1, NEXN, TP53INP1, ITM2C, TRAPPC11, BBX, LYRM9, DGKI, CRTAP, PPM1L, ZNF503, SYT2, NOVA2, COL1A2, BRWD1, FMNL2, KCNT1, NDUFB4, RAB14,
CALM1, ZHX2, TAB2, KIF1B, NCAM2, COG5, MBD2, KIF3B, SCN1B, HCK, RBM17, SOX11, MLF1, ALPL, CNOT2, KMT2A, PCSK7, BDH2, PNISR, POU3F1, TSHZ1, SH3BGRL2, INO80, CBX5, NODAL,
CD1D, INSM1, STK40, RARA, RNF144A, NPAS3, VOPP1, PIANP, TRIO, OTUD4, LRRCC1, NLGN3, AFAP1, AKAP6, SOX9, ABLIM3, BAIAP2, DUSP7, ARHGEF7, PTCHD1, LHFPL6, C2CD2L, NIPBL, TAF7L, DDX50,
DR1, CASK, PAFAH1B2, XRN1, STAT5B, TMEM260, SRCIN1, HEG1, RIMS2, YAF2, RBMS3, CREB5, PAFAH2, SOBP, EFCAB14, SEH1L, LYRM2, BSDC1, ATP11B, KPNA3, UNC5D, OXSR1, ANKRD11, TRMT10A, IP6K1,
NPAT, WIPI2, TET3, STUM, GLS, TATDN3, PLCXD3, GGNBP2, MAPRE1, UBASH3B, HMBOX1, JAK1, CPNE8, NDRG3, STX11, FAM135B, NOTCH2NLA, DDX5, TMED5, PTPRU, SNX21, AQP1, FRAS1, TFAP4, MARCHF8,
TMEM248, ST8SIA1, ERBB3, BAALC, AP4E1, ABRA, WNT11, SH2B3, SLC25A30, PBX3, ZNF2, RELA, NR1D2, NUCKS1, PERP, GDNF, SCUBE3, NRXN2, TUFT1, GNL1, ZBTB8A, FUT8, CDH8, SNIP1, CDK5R1,
AP1S2, ARMC8, LENG8, TCERG1L, CYB5B, TRABD2A, HYAL2, PRNP, DENR, CALCR, SH3GL1, AAMP, VPS33A, CREG2, BCLAF3, MTPN, GABPA, UNK, ASCL4, SENP1, FAM133B, GRM5, EPHX2, ACVR1C, DIP2C,
SORCS1, DLGAP2, RBMS2, HPN, GPR88, ETV6, EHHADH, NFYA, SPINK5, CEP63, RNF139, LYRM7, LMX1B, KCNQ3, MEF2C, EPHA5, CTNS, SNX29, PTGER3, ARHGAP36, BCLAF1, ANKIB1, STX17, TENM1, HIC1,
ATXN10, ACVR2B, C7, SLMAP, UNC13A, SPON1, UQCRB, DOK4, ZSWIM3, DNAJC3, CPLX4, ENTPD1, SYN2, AMOT, ATF7, SLC6A1, ZNF449, RIMBP2, ERCC4, SLC25A44, CCSAP, GRIK5, HNRNPC, CAMK2B, NRP2,
DDX6, STMN2, ID2, IRF2BP1, OTP, FZD7, PPP1R8, LCLAT1, PLPPR5, SIX3, FBRSL1, FAM120C, ATRN, SLC8A1, REEP3, CTNND1, SELENOI, SPCS3, GALNT15, SEZ6L, SLC44A2, CD83, EYA4, YPEL2, EN2,
AKIP1, MBOAT1, TBX3, EPHA3, TMEM185B, CELF5, SYT1, SLC25A27, YIPF6, FAM131B, NFIB, EIF4E3, SMC5, RPGRIP1L, KIAA0513, PURA, OTX1, ZBTB38, IGF2BP2, ZNF516, PDLIM3, C5orf15, VTI1A, CTDSP2, TUBB4B,
SLC30A6, VAMP1, TMEM178B, DCAF8, CREBZF, SHB, RDH10, KIF3C, FOXK2, ADRA1D, DCAF10, IRS2, CNR1, ZIC1, NEUROG2, NFE2L1, ZNF70, OTUD3, TEX261, MRPL17, SLITRK4, MLEC, SYT3, PTGS1, PAK6-AS1,
SYNPO2L, SINHCAF, SEMA6A, IKZF2, ATP2B3, FAM78A, PTP4A1, TSPAN2, ASH1L, KDM7A, NKAPD1, PIP4K2A, ERBB4, ATP11A, ATP2B1, IL13RA1, FGF9, TAL1, ATP5MC3, LSM12, BDNF, C11orf87, STXBP5L, ETV1, SLAMF8,
KPNA1, ZNF652, HNMT, GPBP1, KIAA1549L, MTURN, ZC3H12B, VANGL2, GABRR1, ERG, C6orf62, SFMBT1, HOXB8, SCAF11, CCDC120, RASAL2, SMLR1, CLDN19, TCEANC2, LPP, THRB, SELENOT, SGO1, SPTY2D1, TMEM132B,
KCNC4, BCAT1, CALU, DDX52, HIF1AN, GPR173, PCDH11Y, VPS13D, KCTD13, PALM2AKAP2, KDSR, MAP2K7, ARL11, KLHL31, ANKRD28, DVL3, ARK2C, FECH, RAB9B, DMRTA2, CDON, SEMA5A, MAST4, GID8, SLF2,
ZKSCAN8, RUNX1T1, TLE3, ATP2A2, NUAK1, MAPT, C17orf75, TSHZ2, EPB41L1, ARHGEF12, ANTXR2, DPY19L1, ZKSCAN2, FRS2, RORA, SOX4, MED1, AKAP5, BRD3, NHLRC2, KCNJ12, FAM110B, KPNA6, C3orf70, PCGF5,
EIF4EBP2, IRS1, KLHL6, NUDCD3, UVRAG, IL17RA, EFR3B, BTBD9, ZBTB4, HIPK2, CREB1, TEAD1, ZNF275, CUX1, ZBTB39, TLK1, ZNF641, DIP2B, CELF3, E2F3, ZFX, KPNA4, C1orf21, DCX, MYOCD,
PEG10, GABRB2, SNX27, KCMF1, C2orf69, AAK1, NUDT4, ZMAT3, PTPRT, PRRG4, SLC35B4, PLEKHA6, CPEB4, CEP85L, GPRIN3, ORC4, RCOR1, ADARB2, CREBRF, PRICKLE2, TMEM127, MR1, IGF2BP1, KLHL15, INO80D,
ENPP1, GNG4, S100PBP, WDR26, LRRC58, CALN1, DLG2, ABHD2, MLLT6, ITPRIPL2, PPM1A, TPM3
